Ectopic thyroid tissue (disorder)
Homo sapiens, DisGeNET, all sources

UMLS: C0266283
Class: Disease or Syndrome

Score 0.3 or more (2):
- NKX2-5 (NK2 homeobox 5)
- PAX8 (paired box 8)

Score 0.1 to 0.3 (2):
- LIFR (LIF receptor subunit alpha)
- KAT6B (lysine acetyltransferase 6B)

Score below 0.1, mostly text-mined (4):
- MMP7 (matrix metallopeptidase 7)
- TG (thyroglobulin)
- NKX2-1 (NK2 homeobox 1)
- TTF1 (transcription termination factor 1)
